hydrolase activity
Macaca mulatta, Gene Ontology annotations

Catalysis of the hydrolysis of various bonds, e.g. C-O, C-N, C-C, phosphoric anhydride bonds, etc.

Identifier: GO:0016787
Parent terms: is a catalytic activity
Child terms with annotated genes: peptidase activity (590); hydrolase activity, acting on ester bonds (712); hydrolase activity, acting on glycosyl bonds (118); hydrolase activity, acting on ether bonds (9); hydrolase activity, acting on carbon-nitrogen (but not peptide) bonds (126); hydrolase activity, acting on acid anhydrides (723); hydrolase activity, acting on carbon-carbon bonds (3); hydrolase activity, acting on phosphorus-nitrogen bonds (2); hydrolase activity, acting on sulfur-nitrogen bonds (1); serine hydrolase activity (197); protein-phosphatidylethanolamide deconjugating activity (4); hydrolase activity, acting on carbon-sulfur bonds (3); cytosine C-5 DNA demethylase activity (2); palmitoyl hydrolase activity (16)
Aspect: molecular function
Further genes annotated only to more specific terms: 1755
Evidence codes: IBA biological aspect of ancestor; IEA electronic annotation

Genes annotated directly (3):
- DCUN1D2 (defective in cullin neddylation 1 domain containing 2): enables, IBA
- HINT2 (histidine triad nucleotide binding protein 2): enables, IBA
- TMEM86A (transmembrane protein 86A): enables, IBA

Genes annotated directly: enables, IEA (540):
ENPEP, JAG2, CTRL, C1R, CMBL, CDC14B, GDA, MASP2, GZMB, A0A5F7ZA72, PLCG2, NUDT8, SKP1, PTPN22, EIF4A3, A0A5F7ZZ33, DDX3Y, DDX54, CHD8, ASRGL1, AGA, PRSS50, PLCD4, ADPRM, PTPRK,
OVCH1, NUDT2, ACR, DDX10, PNPLA5, DDX4, PNPLA1, DDX39B, OTUB1, DESI1, DDX17, CAPN9, HFM1, DUSP8, TNS2, TMPRSS6, PTPN20, A0A5F8A5A2, DCPS, LTF, TTF2, DDX31, PLPP6, DUSP6, LOC695594,
DQX1, JOSD2, JOSD1, PTPN12, PLA2G4C, TMPRSS13, INO80, CAPN11, SRCAP, ENTPD1, CFI, PTPN7, TNS3, DPYSL5, DHX32, A0A1D5QAL8, PPP4C, PTPN3, TMPRSS15, DDX41, CELA3, MTREX, POLQ, PPA2, CAPN15,
UPB1, KIFBP, DFFB, PRSS1, KLK5, RECQL, KLK3, PLCL1, CTSG, LOC719436, ERCC3, DHX36, DDX25, TMPRSS11B, ENTPD8, DPYSL2, CAPN3, A0A5F8AGL5, SKIC2, PNPLA8, CHD4, KLK9, VNN3, RPS10, CDA,
HGFAC, DHX15, C1S, SSH3, F2, OTUB2, DCTD, CAPN13, CTRB2, LOC718510, LOC695050, RTEL1, KLK8, GZMM, DHX9, PLCE1, A0A1D5RJ78, ST14, LYPLA1, PTEN, A0A5F7ZWL7, PTPRT, PRSS36, TDRD9, PNPLA6,
NDST1, SMARCA5, DPYSL4, A0A5F8ARJ5, PLCZ1, TRPM2, TMPRSS11A, DHX33, PTPRZ1, SCAND3, PLA2G4E, A0A5F7ZPG5, RAD54L, PTPRO, TMPRSS11F, NUDT16, DDX51, DUSP1, HLTF, PTPN4, KLK6, PLA2G4A, ENTPD4, KLK1, LYZL6,
PPA1, ZRANB3, PLG, CFB, DAGLA, DDX11, PRSS56, GNAQ, DUSP10, RAD54B, PROC, NDST4, F11, ENTPD5, PNPLA7, PLCB4, NUDT7, TMPRSS11D, APOBEC3A, PTP4A1, DICER1, ATF6, ENPP2, PTPRH, YTHDC2,
RBBP9, GZMK, TMPRSS3, EIF4A1, HABP2, A0A5F8A103, PLA2G4D, PTPRS, PTPN13, AFMID, CAPN2, A0A5F7ZZ89, PTPN21, NUDT1, LYPLAL1, ENTPD3, DDX18, PLA2G4F, PPP3CB, CFD, CDC14C, WRN, CHD1L, VCP, DDX6,
A0A5F8ALF4, A0A5F7ZV64, AICDA, F7H7A1, NUDT4, MPPED2, PTP4A2, CNDP2, PLAU, PTPRF, DDX23, PRSS42, BLM, CRMP1, PLCB2, CNDP1, DUSP28, ACYP2, LOC114675532, PPP1CB, GNPDA1, PLCH1, PNPLA2, EXOG, MAN2A1,
DDX42, BRIP1, PLCXD3, APOBEC3G, LOC722420, ENTPD6, EIF4A2, PTPRM, TPSG1, CAPN5, PRSS48, CHD3, ATXN3, CPPED1, DDX3X, PPEF2, A0A5F7ZIA3, RIDA, A0A5F8AR17, PPP6C, A0A5F7Z8Z3, A0A5F7ZQY8, DCP2, DUSP18, DDX55,
PTPRA, GLB1, PTPN2, GIN1, PLA2G6, PRSS43, CAPN12, IDI1, NCEH1, NDST3, KLK13, DDX53, CDC14A, DPYS, DDX60, ABHD4, DUSP29, SNRNP200, ENTPD2, NEIL2, UPF1, A0A5F8A7E5, BTAF1, PPEF1, PTPRN,
NUDT6, PLCXD2, APOBEC1, SMPD1, KLK15, PRSS53, A0A5F7Z7S6, PLCB3, CHD5, LOC114677048, NUDT13, DDX21, ACMSD, DBR1, TRANK1, PTPMT1, ATRX, LOC698506, PRSS8, CDADC1, DHX30, ACP7, DHX16, FBH1, CHD2,
VNN1, F9, PTPN5, DHX58, TMPRSS7, NUDT14, C2, C1RL, RNASEH1, ENDOD1, PTPN6, LOC693706, CORIN, RAD54L2, PRSS12, HELLS, PTPRU, DUSP12, PRSS33, TNS1, DDX1, PTPRD, F12, PTPRB, SMARCAD1,
LOC698724, DUSP11, NUDT21, PLCH2, PTPN23, PTP4A3, A0A5F7ZY91, DUSP4, FAM161B, GGH, DDX20, TMPRSS4, TMPRSS12, PLCD3, LYPLA2, LOC100425407, DUSP26, PM20D1, DHX37, ADAT2, A0A5F8ACK1, PLCB1, LOC694255, AADAC, LOC100425930,
TMPRSS2, NUDT18, DUSP3, PTPRJ, PLAT, DUSP23, CMA1, HPN, DUSP21, NUDT12, ACYP1, NUDT3, BTD, DUSP16, DUSP7, A0A5F8AFW1, DUSP22, PPP1CC, DDX24, CDKN3, ERCC6, PTPN18, LOC695959, NYNRIN, DHX57,
GNPDA2, PPP3CC, SMARCA2, LYZ, DPYSL3, DDX46, PPP3CA, PRSS2, ERCC6L2, KLK10, PNPLA4, PPP1CA, DDX5, AMDHD2, DHX40, IFIH1, CHD1, DHX34, PPP5C, DUSP9, NUDT10, DHX35, KLK4, DDX43, HEXB,
KLK14, ACHE, PRSS47, RNGTT, NUDT15, APOBEC3F, MPPE1, TWNK, OVCH2, CHD9, ACP5, TMPRSS5, F7, GZMA, A0A5F7ZX02, NDST2, DUSP2, PPP2CA, SMARCAL1, NT5E, TASP1, A0A5F8AGV2, TMPRSS9, CELA1, DDX60L,
RIGI, DHX8, CAPN10, A0A5F8ALL2, DHX29, DUSP19, APOBEC3B, DDX56, SSH1, ENTPD7, TMEM63B, DDX47, TMEM62, NANP, VNN2, DUSP15, DUSP5, LOC713144, A0A5F7ZBV9, CAPN14, KLK11, CAPN8, GBA1, ELANE, PTPRQ,
NADSYN1, NUDT17, MUTYH, LOC698176, ACAP1, EP400, PTPN9, SSH2, RECQL5, KCNH7, PTPRN2, KLKB1, DDX19A, LOC709576, PTPRE, AMDHD1, DDX59, DDX28, CAD, DHX38, DDX49, NIT2, A0A5F8AN00, ENPP3, PYGB,
NUDT5, LIPE, TBC1D13, PTPN11, PRSS22, PLA2G4B, PTPRC, PRSS55, A0A5F7ZDG8, TMPRSS11E, PNPLA3, PLCG1, ERCC2, ASCC3, CAPN7, ERCC6L, TDRD12, CHD7, LOC722413, APOBEC3H, ENPP1, PRSS27, PTPDC1, SMPDL3A, DUSP14,
EPM2A, DDX52, PRSS21, OPLAH, PTPRR, HELQ, NOTUM, GAK, DNAJC6, A0A5F7ZKA1, PPP2CB, DUSP13B, NIT1, APOBEC3C, PTPRG, PM20D2, FANCM, F10, PLCL2, CHD6, PTPN1, LOC699599, MRE11, SMARCA4, PLCD1,
LOC106992406, CAPN1, DDX50, NUDT9, NUDT22, PRSS58, DDX27, SMARCA1, PRSS38, MASP1, NEIL1, A0A5F8A0F8, MPPED1, PTPN14, DDX39A

Genes annotated directly: enables, IBA; IEA (5):
AADACL2 AADACL3 AADACL4 ABHD14B HINT1
